Gene list: PC(18:0/20:3(8Z,11Z,14Z))
Species: Homo sapiens
Database: Harmonizome dataset HMDB Metabolites of Enzymes
Link: http://www.hmdb.ca/metabolites/HMDB08047
Set type: metabolite
Association: protein-metabolite associations by manual literature curation
Measurement: association by literature curation

Genes (77):
BDH1 LRAT PEBP4 PLA2G3 ATP8A2 PITPNM1 PITPNM2 PLA2G12B ATP8A1 PLSCR3 PLA2G1B ATP10D LPCAT2 ATP10A PLD2 PLB1 ATP8B4 PLSCR1 PLA2G4D PTDSS1 PLD6 PLCD3 LYPLA2 PLA2G4B PLD3
LPCAT3 ATP11B PLA2G12A PITPNA LYPLA1 ATP10B PNPLA6 PLD1 PLA2G15 PLA2G4A PLA2G4F PLD4 LCAT PLA2G2D ATP8B3 ARFGAP1 ATP9A PLSCR5 PCTP PLA2G4E PLA2G4C PLTP CLC CEPT1 ATP8B2
PLSCR2 PLA2G2E PLA2G10 SCGB1A1 MOGAT2 PEMT PLSCR4 PITPNB ATP8B1 PLA2G5 APOA5 ABCB4 SGMS2 PEBP1 PITPNM3 PCYT1A LPCAT1 ATP11A PLA2G2F CHKA PLA2G2C CHPT1 SGMS1 PLA2G6 ATP11C
PCYT1B PLA2G2A
